Organism: Homo sapiens
Source: Harmonizome dataset TargetScan Predicted Conserved microRNA Targets
Set type: microRNA
Association: target gene-microRNA associations predicted using conserved miRNA seed sequences
Measurement: association by computational motif search

Genes (1262):
CD28, AQP11, EPHA7, FZD10, HELZ, CBX2, YRDC, GLT1D1, ZNF622, KIF21A, PRDM4, SMAD7, OMG, ASH1L, PIP4P2, GALNT13, UBR3, NLRX1, FGF2, EMC4, TENM2, STK33, TMC7, KIF23, ZBTB34,
CCNE1, RPS6KA6, PLAG1, RBM6, SIRT4, SLC20A2, RSPO3, PEX13, TMEM100, ATXN2, WNT3A, ATXN7L2, SYDE2, N4BP1, USP25, BTAF1, RS1, TNFSF13B, DMTF1, CFAP45, PTH, SYT10, LSM11, ZMYM2, RIC1,
MGAT4A, MOB4, SEL1L3, KDSR, CAPZA2, POLR3F, HSPE1-MOB4, DCLK1, ARHGAP20, TMEM74B, LAMP2, KCNK10, VEGFA, KLHDC8B, CDK17, NAPG, ZNF691, SMURF1, C1orf21, C12orf76, SLC2A14, KATNAL1, SLC35G1, SON, SEPTIN2,
WIPI2, RBM12, LINC01565, CDC37L1, PHKA1, NHLRC2, PLEKHA5, DESI1, OSCP1, SLC11A2, CHEK1, SLC2A3, CLDN12, CD2AP, FUBP1, SIPA1L2, RIMKLB, CDCA4, SALL1, PSMD7, SLC13A3, DYNC1LI2, RECK, RREB1, RASGEF1B,
P3H2, XPO7, CACUL1, NISCH, PPP1R11, AKT3, RUNDC3B, RAB9B, YTHDC1, MBNL2, ST8SIA3, TVP23C, SGK1, MED26, UBE4B, ATP7A, SKIL, GPR63, ETFRF1, MKNK1, LRRK1, KCNN4, CBX4, DCAF8, ZHX3,
PISD, STOX2, PIK3R1, EYA1, MYLK, MAP2K1, CLCN4, ZBTB39, PLSCR4, IRAK2, TRIM35, GLS2, WEE1, PTPRR, MEOX2, GSTCD, SRPRA, STYX, VPS33B, ZNF449, KIF5A, PRRC2C, CPEB3, WNT4, ISLR,
ARPP19, UBQLNL, ZNRF2, RSBN1, TBPL1, AKAP11, GHR, CDC42SE2, NOS1, SOBP, COL12A1, ODAPH, FAM81A, SETD3, ACTR2, PCDH9, YOD1, DYRK1B, ALOX12, TLE4, MTMR3, SNRK, SOCS6, FBXO21, NDP,
LARGE2, MYB, PHF19, MYO5A, CPEB2, PRKAR2A, SYT3, SYT4, FERMT2, LRP2, C2orf42, HSPG2, ALAD, FNIP2, FGF18, HTR4, SETD1B, ELMOD1, CDK5R1, FBXW7, PLPP1, RAF1, GOLGA1, BTRC, ESRP2,
SPAG7, MIGA1, WBP11, MINDY2, PDIK1L, DDX3Y, KIF5C, NEBL, ANO3, CNNM2, CC2D1B, TMEM255A, TSPYL2, YWHAH, FAM91A1, RBM24, SLC4A4, DCTN5, RNF125, CYP26B1, STK38L, PWWP2B, B4GALT1, IHH, TARBP2,
PAFAH1B2, CBFA2T3, UBTD2, MYRIP, FAT4, PCGF5, TRAM1, EML6, GFAP, ATXN7L1, SCOC, E2F7, RBBP6, E2F3, FNTA, MOB3B, DDX3X, USP3, COBLL1, HSPA4L, TRABD2B, WNK3, ARL3, FASN, RARB,
TM7SF3, DENND4A, SYPL1, TFAP2D, ZNF362, PAG1, PDCD11, PAQR3, MIPOL1, ZC2HC1A, SESN1, MAFK, SLC39A10, SPEN, ARPP21, HECTD4, IKBKB, RAB9A, LURAP1, TBP, GNAI3, GAREM1, PPM1A, USP42, COL24A1,
SNCG, PCDH17, SALL4, PLRG1, PIP4P1, SLC7A2, IPO7, GRM7, PFKFB4, PLXNA4, BDNF, TCAIM, ELK4, ADAMTSL3, ASNSD1, MYT1L, ATP13A3, STXBP3, PLEKHA1, COP1, SEMA3A, TRIP11, HOXA10, USP15, SMIM13,
ARL2, LRP6, SKI, AMOTL1, SPTBN2, PTPN3, DNAJB4, CASK, STRADB, SNX16, ETNK1, ESPN, HMGA1, VPS4A, AGK, SLC9A8, NYNRIN, RBMS1, KL, TBC1D9, DPY19L4, YAP1, PPP6C, USP19, CASR,
SUCO, HIGD1A, SCN8A, SYNDIG1, LATS2, KALRN, RNF217, ZCCHC3, PTPRD, LRP1B, CUL2, SLC12A2, PNPLA6, TSPAN5, PDCD6IP, NOTCH2, PABIR2, IL15, AEBP2, SWAP70, SEH1L, PAPPA, SPTLC1, LRIG1, EIF3A,
NSG1, EN2, RNF138, GCC2, LITAF, RIPOR2, AKAP12, CCNT2, C1QL3, SERBP1, CEP85L, GRAMD2B, PHACTR2, PTCH1, AMER1, NAPEPLD, ZNRF3, GNA12, BAG5, OTOGL, MAP3K21, SH3GL2, RPS6KA3, CYLD, RAP2C,
TGFBR3, SVEP1, ZSWIM3, SLC9A6, LMTK1, SIDT2, TMEM33, RELN, COPS2, HAPSTR1, ACOX1, PHC3, AXIN2, UBE2Q1, RASSF8, WWC1, TLK1, CRIM1, CHAC1, BCL7A, PNISR, ZBTB44, ZBTB46, SEMA6D, RNF213,
ENAH, RAD23B, HOXC8, PANK1, UBE2J1, CSRNP1, PCMT1, EPB41L4B, KPNA3, GOLT1B, BPIFA1, KCTD8, EGLN1, PYM1, RCOR3, ZDHHC14, VEGFD, CERT1, TVP23B, TAB3, EXOC3L2, ASPNAT, PCDHAC2, PCDHAC1, TUBA1A,
PTHLH, PCDHA10, PCDHA11, PCDHA12, PCDHA13, UBE4A, SYS1, CHD6, HEPHL1, ATG14, CD163, SOX6, CHORDC1, PCDHA2, PCDHA3, PCDHA1, PCDHA6, PCDHA7, PCDHA4, PCDHA5, PCDHA8, PCDHA9, ANKIB1, PPIL4, GPATCH8,
SEMA3D, GABARAPL1, SLC41A2, CARM1, CAPN6, PDK4, ENTPD7, SSR1, DLL1, GRB10, BFAR, ACVR2B, ANKRD13B, ZNF654, AGPAT3, LRIG2, CDC27, KCTD1, DCAF10, FNDC3B, SCAI, PLPP3, ANKRD34C, SLC30A4, PPFIA2,
COG5, MON1B, PPM1D, ACSL4, EIF4B, MYLK4, AP2A1, HTR2A, LRRFIP2, STARD13, GATAD2B, FGF9, BTLA, GLUD1, MN1, ITGA2, KRTAP11-1, UNC5B, ADGRL2, CHP1, JARID2, GPN1, LRRN3, CMC4, G0S2,
DYRK2, CLCN5, EVI5, CDC42, RNF41, NUP50, TNRC6B, ADAMTS5, ZBTB9, FLT3, EIF2B5, TRANK1, KDR, UBN2, AHCYL2, GGA3, CHIC1, LRRC15, RFLNB, ZNF367, KANK1, SINHCAF, DCP1A, G2E3, NAA15,
SEMA5B, MNT, SPOCK3, AMOT, ADORA2A, SOS2, WWP1, TRAK1, TTC14, TMCC1, KPNA4, AGO4, SLC24A1, ARMCX2, DSEL, GALNT7, FGF7, IRS2, DCUN1D4, MARCHF5, ZBTB43, PTPRM, SLC1A2, SH2D2A, STX17,
IGF2R, PDK3, DENND2C, PABIR1, FCHSD1, FCHSD2, IST1, TAF7L, GALNT1, IRS1, VAMP1, SUZ12, ZCCHC2, HCN1, KCNAB1, ATP2B3, RNF183, CCND1, CCDC178, MAP3K20, PCBP4, ABL2, SCAF11, ARHGEF9, CMPK1,
CDC14B, CDC23, SELENOI, HECTD1, EDA, TMEM41B, CCDC88C, RAB3D, SRPK1, SUMO3, FKBP1A, CRKL, YWHAQ, ZNF275, CNTNAP1, UBL3, PRKG1, FZD6, DZIP1, PLA2G15, FAM110C, CD69, WSB1, ATP1B4, NCOR2,
ZNF423, SNX33, DCAF5, ESRP1, RORA, ZKSCAN1, PRPS2, SLC35B2, ZNF518B, ABCF1, GAN, TRIM36, MOCS1, PRSS12, CREBZF, POP4, UNC80, BMPR1A, UBXN10, ZC3H6, MAP3K13, COPS7B, SMAD5, SYTL2, KCNK15,
SLC25A22, NRG1, HAS2, ZBTB41, RTN4, BACE1, LMAN2L, PLAGL1, RTL3, CNIH3, NUP210, FOXO1, JPH1, TLCD2, IL10RA, SYNRG, M6PR, EYA4, SETD6, CHD2, ESRRA, PAX7, ATG9A, MBD1, FAM133B,
RIF1, SIAH1, C8orf58, PURA, NBR1, GORASP2, CHD7, SMURF2, GABPA, SFXN1, UNC13A, PID1, BORCS6, CD164, WDR82, ZMAT3, MYBL1, ARL5B, RAB11FIP2, ANLN, FAM135A, WAPL, NAA25, KIAA1549, INSR,
PIP4K2C, NXPE3, PI4K2B, CCDC126, PHIP, RAD9A, GTF2H5, RICTOR, PCM1, VPS26C, ARHGAP42, RNF111, AK4, IPPK, DENND6A, RASSF5, DRP2, VAMP7, TTL, C1orf226, PDIA6, LCA5, EDAR, IDH3A, TRIM37,
KBTBD2, POM121, SLITRK6, PNRC2, VAMP8, LAMC1, KATNB1, CHRNE, CSDE1, MTFR1L, CAMSAP1, MAP4, VTI1A, C11orf68, PDCD4, CCDC28A, HMBOX1, POM121C, SORT1, SCN4B, TGIF2, PAM, TPPP3, WNT7A, OCRL,
TASP1, PLXNA2, TACC1, FSD1, LCORL, THUMPD1, ATF7IP2, SPRYD3, MYADM, TLL1, ANGEL1, CDC25B, TCF3, MARCHF4, NXPH1, PEX5, ARHGAP5, PPM1H, SHROOM3, DRD1, LHFPL4, PMM1, RAB40B, GRK2, IRF2BP1,
CDC25A, NFRKB, PBX3, SFXN3, PRKAB2, FYRD1, GLCE, SYNJ1, FOSL1, WASL, PRR11, TAF15, CXCL10, FBXO17, SHOC2, FGFR1, SLC25A43, DOLPP1, MAMSTR, HNRNPA2B1, ZYX, PRPF38A, AMMECR1, ITGA10, TEX19,
BAG4, RASL12, TMEM121B, MSL1, PIEZO1, KRTAP4-4, PARD6B, PPT2, ANKRD34A, QKI, ELMO2, SLC6A4, FHIP2A, ISOC1, SRP72, HOXA3, STIM1, CSRNP2, TMEM135, TMEM87B, STK38, CNOT6L, DLL4, DIXDC1, MAPRE1,
CAMKV, PPP2R5C, HOXC11, EIF4E, SAMD4A, ADNP2, COPS7A, TBC1D2B, DNAJA2, PLXNB1, ESRRG, SOX5, ZNF436, RANBP3, LY6E, KCNQ5, SMPD1, ZFHX4, FRYL, AGAP3, TMEM250, RUNX1T1, HMGA2, CCN4, MLH3,
RAB43, CLDN2, STXBP1, HNRNPA1, RIC8A, WDR47, CTNNBIP1, ZBTB33, ABCG4, PARM1, ADAMTS1, OTUD4, CDC42EP2, USP9X, PDPR, RBM20, ZDHHC22, BCL2L2, ABTB2, NRARP, UBFD1, FAM199X, BSDC1, SLC43A1, NR2C2,
ARHGAP35, PPP2R1A, HDGF, CLUH, MIDEAS, DCAF7, ACVR2A, TIMM10B, SNX13, OTX1, MYO1C, TNFAIP1, CSMD1, NFE2L1, ARHGDIA, LIPE, KCNC4, NFATC3, LAMTOR3, BHLHE41, ACSL1, SLC4A7, FAM219A, SMYD4, SLC24A3,
IRF2BPL, EZH1, CCNYL1, PUF60, PHLPP2, CAPRIN1, CNKSR2, ADGRA2, TXNIP, EGLN2, PPP6R2, KIF1B, AMIGO3, MMP24, TMEM245, C5orf63, SMAP2, CARD10, PLCD1, SPRED1, HPSE2, TMEM154, PIK3C2A, SLC5A3, ZNF697,
KSR1, KHNYN, STX1A, EPHA1, GPAT4, XPR1, GIT1, ENTREP3, ZC3H11A, CRTC3, MAK, MIB1, DNAL1, ASB7, NCKIPSD, KBTBD4, BAIAP2, SCN3A, MAP3K4, NKD1, GPR153, ELL, ARFGAP2, IRF4, TRIM66,
RHOBTB2, HTRA2, RUBCN, SUPT16H, CDCA7L, AP1S3, ZNF532, TMEM87A, MTMR4, PODXL, FRY, CLOCK, CAB39, PHF20, FGF1, SMYD5, TBC1D20, USP31, KIF1C, SLC22A17, VAT1, POU2F1, CDV3, PDAP1, OGT,
ARMH3, MMD, RPRD2, ADAMTS18, TMEM248, SYDE1, CCNJL, CCND3, C2orf72, ADGRL1, NRP2, DENND1B, EMX1, NOL4L, CPD, RASSF2, SNX1, NF1, SPSB4, HPCAL4, PIM1, CALU, MAPK1IP1L, KIF3B, PAFAH1B1,
VPS37C, BPTF, LUZP1, ASPH, DLST, DIAPH1, RAB8B, CTDSPL, DDX54, SFTPB, REXO1, CYB561A3, FBXO27, HOXC13, ZNF831, RAPGEF2, KLC2, RELT, GATAD2A, ERLIN2, SLC39A9, SNTB2, KMT2C, DCUN1D5, NUAK1,
CCND2, AHNAK2, BTG2, MAP1A, NLGN1, DNAJC16, DMTN, IL2RB, TSC22D3, ARHGAP32, RNF43, STXBP5, ATP2B2, TFAP4, MAP7, SOWAHC, TFCP2L1, LCOR, CX3CL1, RAB4B, BAZ2A, CREBRF, GPR88, ANKS1A, ABI2,
IGF1, FBXL20, EXTL3, FZD4, PURB, PLEKHH1, WNT5B, BCR, ISY1-RAB43, SCMH1, SOS1, MED1, TOMM20, EXOC5, ZNF609, CNIH2, USP2, FBXO10, NECTIN1, LMOD1, ACTR1A, KCNJ11, DEF8, MAP3K9, CNN1,
APLN, ERG28, LDOC1, CRACR2B, SEPTIN11, SLC4A8, PHLDA3, U2SURP, CCDC85C, TXLNG, UBAP1, NAV1, AFF4, USP14, PPIH, DHDDS, IPO9, MINK1, PTPRJ, UQCC1, IGF1R, HR, RNF144B, EPB41L1, TXN2,
GRIN1, NCS1, ETV1, CACNB1, VMA21, PRKCD, SLC35A4, ALX4, TMEM178B, SMAD3, TYRO3, A1CF, RETREG2, PPM1E, PIM3, PTCH2, NFS1, ELL2, ATG13, BCL9L, CDS2, PELI2, PI4KB, LIMS1, CREB5,
BACH2, RGMA, SIDT1, ZFHX3, TEAD1, PPP1R3F, PPFIA3, TRIP10, CRAMP1, HIPK2, GABRE, VAPB, LYPLA2, ATP6V1B2, TBL1XR1, ADGRB1, FURIN, RBMS3, IP6K1, CTIF, TNFSF9, CDK12, SHROOM4, USP12, PEDS1-UBE2V1,
FADS6, EFNB2, SENP5, UBE2V1, ATXN7L3, GIGYF1, TFEC, RAPGEF1, PSKH1, XPO4, SH3BGRL2, WSCD1, UNG, FBXO33, LIN28A, CHD9, SIX4, GSE1, PSME3, CALM1, GRK3, RAPGEFL1, DICER1, SBNO1, WDTC1,
PKDCC, FKBP5, DHTKD1, SESTD1, CEP68, SLC7A1, RIMS3, UHMK1, HMGXB4, ZER1, PAK5, INSYN2A, ARL10, NPAS3, PAK2, CASZ1, SLC36A1, GNA13, CCDC6, ATXN1L, AREL1, SPRY4, RAB11FIP5, RNF24, CASKIN1,
FOXK1, KLHL18, TRAF3, KY, KLHL15, PGM2L1, STRBP, TMEM170B, TFDP2, ZFAND5, CHD5, GTPBP1, PAX2, LRRC58, BICDL1, TAOK1, CBX5, KRAS, NUFIP2, STRN, DEDD, ACACA, BCL2, GPC6, OSTM1,
ILDR2, SESN2, ERC2, KCNE4, KMT2A, NFIC, VAV2, CLSPN, IL36RN, CLEC16A, PRELP, NUCB1, SPRY3, TSPAN9, ANKRD33B, FHDC1, AGO1, UTP25, TRAF6, AGFG2, NMNAT2, CEP350, KPNA1, FRS2, PRTG,
CACNA1E, PTGR3, KMT2D, TNPO1, ZC3H12B, CLASP1, KCNJ2, NECTIN2, YIPF6, ZNF652, TRIM2, ZNF629, ARHGAP26, FOXP2, TET3, MLLT6, NEURL1B, LDLRAD4, TSC1, CTDSP2, PHF21A, SUSD6, AMMECR1L, ANKRD40, RLIM,
DLGAP2, EIF5A2, HTR2C, NDOR1, LPP, ONECUT2, ATXN7L3B, MRAS, FIGNL2, SGCD, FMNL3, CDK6

Set: hsa-miR-15b
microRNA 15b. microRNAs (miRNAs) are short (20-24 nt) non-coding RNAs that are involved in post-transcriptional regulation of gene expression in multicellular organisms by affecting both the stability and translation of mRNAs. miRNAs are transcribed by RNA polymerase II as part of capped and polyadenylated primary transcripts (pri-miRNAs) that can be either protein-coding or non-coding. The primary transcript is cleaved by the Drosha ribonuclease III enzyme to produce an approximately 70-nt stem-loop precursor miRNA (pre-miRNA), which is further cleaved by the cytoplasmic Dicer ribonuclease to generate the mature miRNA and antisense miRNA star (miRNA*) products. The mature miRNA is incorporated into a RNA-induced silencing complex (RISC), which recognizes target mRNAs through imperfect base pairing with the miRNA and most commonly results in translational inhibition or destabilization of the target mRNA. The RefSeq represents the predicted microRNA stem-loop. [provided by RefSeq, Sep 2009] (NCBI Entrez Gene Database, 406949)
Link: http://www.targetscan.org/cgi-bin/targetscan/vert_70/targetscan.cgi?mirg=hsa-miR-15b
